microRNA set: NOX5
Species: Homo sapiens
Database: miEAA, miRTarBase mature

microRNAs (28):
hsa-miR-181a-2-3p, hsa-miR-204-5p, hsa-miR-205-5p, hsa-miR-211-5p, hsa-miR-2355-3p, hsa-miR-3616-3p, hsa-miR-3713, hsa-miR-3912-5p, hsa-miR-4289, hsa-miR-4446-5p, hsa-miR-4464, hsa-miR-4646-3p, hsa-miR-4668-3p, hsa-miR-4711-3p, hsa-miR-4748, hsa-miR-4755-5p, hsa-miR-5006-3p, hsa-miR-500a-5p, hsa-miR-501-5p, hsa-miR-5087, hsa-miR-623, hsa-miR-6509-3p, hsa-miR-6740-3p, hsa-miR-6769a-3p, hsa-miR-6832-3p,
hsa-miR-7977, hsa-miR-8063, hsa-miR-892a
